TGFBR1 (transforming growth factor beta receptor 1)
Homo sapiens, KEA3, STRING.bind library

Content: physical partners from STRING

Interacting proteins (98):
A1BG-AS1 ACVR1 ACVR2A ACVR2B ACVRL1 AMHR2 ARHGEF18 BAMBI BIRC6 BMP2 BMP4 BMPR2 CASK CAV1 CGN CSNK2B DAB2 DAXX DLG5 DYNLRB1 EIF2AK3 ENG F11R FKBP1A FKBP1B
FKBP1C GDF11 GPC1 GRID2IP GTF2B IGDCC3 INHBA INHBB ITCH ITGAV ITGB8 KIAA1614 LNX1 LRG1 LUM MAGI3 NEDD4 NEDD4L NOS3 OCLN PARD3 PARD3B PARD6A PARD6B PARD6G
PATJ PDZD2 PML PPP1CA PPP1CB PPP1CC PPP1R15A PPP2R2A PRKCZ RANBP9 RGMA RHOA RHOB RHOC RPS27A SGK3 SMAD1 SMAD2 SMAD3 SMAD4 SMAD5 SMAD6 SMAD7 SMAD9 SMURF1
SMURF2 SNX25 STRAP TFAP2B TGFB1 TGFB2 TGFB3 TGFBR2 TGFBR3 TGFBRAP1 TRAP1 UBA52 UBB UBC UCHL5 USP11 USP15 VHL WWP1 WWP2 YAP1 ZFYVE16 ZFYVE9
